ZNF391 (zinc finger protein 391)
Homo sapiens, ChEA3 tissue library, innate immunity

Content: genes co-expressed with the factor in samples of this tissue

Co-expressed genes (299):
POT1, ZNF28, GTF3C3, RAB6D, GSTCD, SETP22, ICE2, CTD-2186M15.1, ATE1OSP, MRPS10P1, RP11-49C9.2, RP11-261B23.2, RARS2, KLF2P1, DUX4L18, AP000445.1, BOLA3P2, CTB-55P19.1, RP13-395E19.4, CTC-394G3.1, OR5T1, RP11-175I17.6, RP11-397G17.1, RP11-96C23.12, SETP16,
NOX1, FAM25EP, RP5-860F19.8, MTND2P6, RP13-580B18.1, NAE1, SUDS3P1, FTH1P24, RP3-425C14.6, TMEM202, ZAR1L, RP11-118B18.3, METTL16, SNRNP48, AC007919.18, POU6F1, SI, APOBEC2, CAPRIN1, ANKK1, TTLL13, SMARCC1, RP4-675G8.3, MSANTD4, ASH2L,
KLHL27, EEF1A1, RBBP4, ZNF253, RP11-606M12.1, POLR2B, RP11-727A23.1, GPHN, XPO1, SGK2, RP11-1378G18.1, RP11-745A24.1, RAP1AP, HNRNPA1, CSNK2A1, PPAT, SUPT16H, NPM1P35, GMPS, RP11-411B10.4, RP11-407P15.1, GTF2I, ZNF624, PRICKLE1, KIAA1586,
RP11-231C14.6, CAND1, RPL7P7, FMO1, PRR9, RBMX, PARP1, POLE3, LIG3, WDR41, THNSL1, AC067945.3, COIL, SSRP1, ABCB7, CCNB1IP1, RIOK1, SUCLG2P2, USP1, MALRD1, XRCC5, VIRMA, DROSHA, H2AZP1, SMARCAD1,
CILK1, CFAP97, LDHB, LANCL1, L3MBTL3, R3HDM1, CAD, BAZ1B, DENR, TAF2, AC243756.1, CEBPZ, TMED8, ARHGAP42, PPL, NUDCD3, ARID1B, HMG20A, ZNF92, TARS1, OARD1, WFDC2, RP11-1134I14.2, MAP1A, CCP110,
DHTKD1, PALM3, HNRNPU, CLPX, ANP32E, RP11-157K17.5, NPM1P29, MRPL19, SRSF1, IPO5, SMC2, HNRNPR, RBSN, SRSF10, NSFP1, XPOT, NUP107, BCKDHB, EEF1G, SIN3A, INTS13, PRKDC, NSD2, ANP32A, CARNMT1,
IREB2, PAICS, CHAMP1, CCT2, ANKIB1, PLCXD2, ALDH18A1, SNRNP200, POLR3B, TSN, SUMO2P8, SUB1, HSPA8P14, CTPS2, ZMYM4, RPS21P4, NNT, ARHGAP19, KPNB1, TOMM20, GART, DUXA, OXCT1, MTREX, TUBGCP3,
GRIK1, ZFP62, CBX2, TOPBP1, ELOVL6, EIF3E, RAD17, HLF, RPL7L1, NOL11, STRBP, FBXW8, TRIM44, TASOR, DCK, TRUB1, TCF12, SUDS3, CKAP5, CASP8AP2, GPATCH11, CYP11A1, ZNF607, RLIMP1, ALKBH8,
ZNHIT6, MDC1, NONO, PDS5A, ODC1, UBA2, WDR12, ZMYM3, DDX50, EXTL2, PRPF39, NDC1, TPTE2P1, CEP78, HMGB1, AARS1, AC068522.4, CIT, LRBA, FBXW2, SSX2IP, IL40, SMC1A, NPEPPS, PRH1,
ARHGAP44, TMEM135, LRRC43, CCDC14, EIF4B, SET, ACACA, PABPC1, ODF2, IQCH, SIX4, PYCR1, RP11-259G18.3, HNRNPA3P9, IPO9, RFC1, PTGES3, HAUS6, RP5-1022E24.6, G3BP2, SMC4, STMN1, PDCD4, ASNS, CSDE1,
MGAT3, PTPRS, CENPV, CETN3, EPHB4, ADAM1B, USP10, TGS1, KIFBP, SLC6A9, DCAF7, NUCKS1, NUDT21, ADNP, PRPF38A, EEF2, CHML, SRBD1, RRM1, CTCF, ZWILCH, DDX1, FANCD2OS, NKAIN2, UCHL5,
LARS1, SFXN1, MBTD1, AC005752.10, CBX3, SERBP1, SRPK1, RP11-5P18.1, RPL23AP97, COQ5, ACLY, BBX, USP13, MLEC, COX20P1, CUL4B, ABCC2, DNAJC12, TPR, CCDC74B, BTBD3, ACTG1, ZFP64, SHQ1
